Phenotype: decreased histone H3-K4 acetylation at protein coding gene during vegetative growth
Species: Schizosaccharomyces pombe
Database: PomBase single-locus phenotype annotations
Description: A cellular process phenotype observed in the vegetative growth phase of the life cycle in which acetylation of lysine at position 4 of histone H3 occurs to a lower extent than normal in regions containing protein-coding genes.
Identifier: FYPO:0008255
Parent terms: is a decreased histone H3-K4 acetylation during vegetative growth

Genes whose perturbation gives this phenotype (1):
- mst1 (histone acetyltransferase, KAT5 family Mst1): mst1-ts (unknown, Not assayed or wild type, Chromatin immunoprecipitation experiment) PMID:25356590
